Transcription factor: IKZF4 (IKAROS family zinc finger 4)
Species: Homo sapiens
Database: ChEA3 tissue library, brain
Content: genes co-expressed with the factor in samples of this tissue

Co-expressed genes (300):
CTB-63M22.1, CTB-47B8.4, CTD-2144E22.11, RP11-1315F8.2, IGF2BP1, AC006386.1, AC012005.1, RPS21, RP11-476J6.1, IGDCC3, DEFA9P, RP11-11A9.1, RPS12P5, MTCO3P46, OR7L1P, RP11-621K7.1, OR6C69P, RP1-107N3.2, EEF1A1P40, RANP9, TRBV23OR9-2, RP11-107P7.1, RP11-541H12.1, RP11-338I24.1, CYP46A4P,
RP11-359H3.4, LA16C-2F2.5, RP11-36C20.1, MTND5P34, CHEK2P5, RP11-374I15.1, CYP2A7P1, RP11-27G13.4, RP13-34L8.8, RP11-790I12.3, RP11-160C18.4, ENPP7P13, DPRXP7, MTND4LP21, RP11-691N7.6, CTD-2008P7.7, RP11-138A23.1, AC017019.1, MREGP1, DEFB128, TRBV22OR9-2, MED15P4, RP11-669M2.2, AC114755.2, RP11-73B8.3,
RP11-1113L8.7, RP11-182J1.11, CTD-2151L9.2, AC009237.6, AL591704.9, LCE3E, AC007967.4, RP11-618I10.3, DEFB110, RP11-143N13.4, AC006022.4, RP11-153F5.2, RP11-557C9.3, SNRPGP16, RP11-479G22.7, LL22NC03-48A11.14, RP1-93L7.4, AC093787.1, AC015818.6, TRAV15, SMCO4P1, RP11-140C18.2, MRPS36P2, CTD-2331H12.9, AC053503.2,
RPL12P46, GU182357.6, ELOCP15, ELOCP8, AC006445.1, MTND3P24, RP11-100N3.2, HPRT1P3, RP5-964H19.4, AC009237.4, PGBD4P5, AC009892.5, KRTAP9-11P, AC005794.1, IGHV3OR16-6, RP5-1014O16.9, KRTAP12-4, RP11-160K17.1, RP11-468N14.4, RP11-5P18.11, RP11-192B18.1, RP11-31A23.1, RP11-432M8.4, OR7G15P, NUP210P2,
RP11-510N19.3, RP11-539E17.3, RP11-413N13.1, PLCE1P1, RP11-32B5.4, RP11-468N14.8, RPL37P21, USP9YP15, AC011233.2, IGKV7-3, RP11-646E18.3, IGKV2D-36, IGHVIII-67-3, TSPY12P, AP000350.8, AC007967.2, IGKV1OR2-11, IGKV1OR2-9, RP11-136B18.1, RP1-90J4.2, RP1-249C1.1, RP11-23B5.2, RP11-429G17.2, RP11-344G13.2, UBE2V1P12,
CYP2C59P, NPAP1P7, CH17-60O17.1, RP11-373F14.2, TSPY18P, TSPY19P, AC006070.12, IGHVIII-67-2, RP1-43O17.2, RP11-1O2.2, TSPY22P, MTND4LP12, RP11-529A4.10, ELOCP35, H2ACP1, USP9YP17, IGHVII-67-1, LL22NC03-102D1.16, CH17-184J24.3, CH17-184J24.4, CH17-220P3.1, CH17-220P3.2, CH17-220P3.3, RP11-564H18.1, OR56A7P,
REXO1L9P, AC009121.1, SNRPCP18, IGHVIII-26-1, B4GALNT2P1, RP5-1021I20.7, RP11-163I18.2, AC007322.5, RP11-17E15.1, CTD-3216D2.4, IGHJ1P, ELOCP12, ELOCP6, AC005042.1, AC006499.9, AC008622.1, AC010518.2, AC011380.1, AC012363.1, AC016734.1, AC022210.1, AC026449.1, AC055866.1, AC063956.1, AC063956.2,
AC069499.1, AC073130.2, AC098784.1, AC104581.1, AC105009.1, AL135842.1, AL138751.1, AL158839.1, AL162426.1, AL356135.1, AP001888.1, CH17-184J24.5, CR759815.1, CR847794.1, CT476828.15, CT476828.7, CT476828.8, GU182339.12, GU182339.6, GU182343.5, GU182347.12, GU182352.6, GU182354.3, GU182354.5, GU182358.3,
IGHD1-1, IGHD1-14, IGHD1-20, IGHD1-26, IGHD1-7, IGHD1OR15-1A, IGHD1OR15-1B, IGHD2-15, IGHD2-2, IGHD2-21, IGHD2-8, IGHD3-16, IGHD3-22, IGHD3-3, IGHD3-9, IGHD4-11, IGHD4-17, IGHD4-23, IGHD4-4, IGHD4OR15-4A, IGHD4OR15-4B, IGHD5-12, IGHD5-18, IGHD5-24, IGHD5-5,
IGHD5OR15-5A, IGHD5OR15-5B, IGHD6-13, IGHD6-19, IGHD6-25, IGHD6-6, IGHD7-27, IGHVIII-22-2, MICG, NMTRS-TGA3-1, RP1-66C13.2, RP11-145M9.2, RP11-157B13.10, RP11-324E6.8, RP11-467N20.8, RP4-655C5.7, RP6-166C19.18, RP6-166C19.23, TEX28P1, TEX28P2, TRBD1, TRDD1, TRDD2, TRDD3, USP9YP24,
VN1R105P, WI2-1043J20.1, XXBAC-BCX105G6.11, ZNF736P12Y, GU182353.5, GU182355.5, RP11-1437A8.2, IGLV3-30, IGHD2OR15-2A, IGHD2OR15-2B, GU182360.3, RP11-586K12.7, RP11-313I2.8, HSFY7P, HSFY8P, AC010518.3, AL049872.1, RPL35AP12, BRK1P2, RP11-373D7.1, REXO1L4P, PRR20FP, RP11-395E19.5, AC018902.1, IGLV3-24,
KRT18P53, RP11-453N3.7, ZNF736P4Y, RP11-478L17.1, MTND1P1, TAAR7P, TSPY16P, CTD-2206N4.1, AC074033.1, RP11-536C10.21, IGLJ4, RP11-468N14.3, RP11-677O4.5, TRBJ2-1, CTD-2526L21.2, RP11-275O4.4, IGKV2-36, RP11-434J24.3, USP9YP33, TRBJ1-4, IGHD3OR15-3A, IGHD3OR15-3B, TSPY21P, IGHV1-68, IGHVII-65-1
